Organism: Homo sapiens
Source: Enrichr library Elsevier Pathway Collection
Set type: genes taking part in a curated pathway
Resource: http://www.transgene.ru/disease-pathways/

Genes (12):
CACNA1B, CACNA1C, DRD2, DRD4, GNAI1, KCNJ3, KCNJ5, PDPK1, PLCG1, SNAP25, SRC, VAMP2

Gene list: DRD2/4 -> Membrane Transport
